Compound: PD120263
Species: Homo sapiens
Database: Probes & Drugs

Targets (4):
- TDP1 (tyrosyl-DNA phosphodiesterase 1): biochemical pActivity 5.95
- POLB (DNA polymerase beta): biochemical pActivity 4.6
- UBE2N (ubiquitin conjugating enzyme E2 N): biochemical pActivity 4.97
- HPGD (15-hydroxyprostaglandin dehydrogenase): biochemical pActivity 4.6
